hindlimb digit 1 mesenchyme
Mus musculus, Alliance of Genome Resources curated wild-type expression

Identifier: EMAPA:17462
Parent terms: is a hindlimb digit mesenchyme; part of hindlimb digit 1
Child terms with annotated genes: hindlimb digit 1 metatarsus pre-cartilage condensation (2); hindlimb digit 1 phalanx pre-cartilage condensation (3); hindlimb digit 1 phalanx cartilage condensation (1)
Aspect: anatomical structure

Genes expressed here (50):
- Asb4 (ankyrin repeat and SOCS box-containing 4): (TS23, RNA in situ) PMID:21267068
- Smagp (small cell adhesion glycoprotein): (TS23, RNA in situ) PMID:21267068
- Col8a1 (collagen, type VIII, alpha 1): (TS23, RNA in situ) PMID:21267068
- Thsd7a (thrombospondin, type I, domain containing 7A): (TS23, RNA in situ) PMID:21267068
- Col9a2 (collagen, type IX, alpha 2): (TS23, RNA in situ) PMID:21267068
- Mrps18c (mitochondrial ribosomal protein S18C): (TS23, RNA in situ) PMID:21267068
- Bnip3 (BCL2/adenovirus E1B interacting protein 3): (TS23, RNA in situ) PMID:21267068
- Man1a (mannosidase 1, alpha): (TS23, RNA in situ) PMID:21267068
- Foxc1 (forkhead box C1): (TS23, RNA in situ) PMID:21267068
- Foxp4 (forkhead box P4): (TS23, RNA in situ) PMID:21267068
- Sned1 (sushi, nidogen and EGF-like domains 1): (TS23, RNA in situ) PMID:21267068
- Tcp11l2 (t-complex 11 (mouse) like 2): (TS23, RNA in situ) PMID:21267068
- Itga11 (integrin alpha 11): (TS23, RNA in situ) PMID:21267068
- Atosa (atos homolog A): (TS23, RNA in situ) PMID:21267068
- Eln (elastin): (TS23, RNA in situ) PMID:21267068
- Paral1 (PPARG activating RBM14 associated lncRNA 1): (TS23, RNA in situ) PMID:21267068
- Rasl11b (RAS-like, family 11, member B): (TS23, RNA in situ) PMID:21267068
- Rab28 (RAB28, member RAS oncogene family): (TS23, RNA in situ) PMID:21267068
- Trps1 (transcriptional repressor GATA binding 1): (TS23, RNA in situ) PMID:21267068
- Cnmd (chondromodulin): (TS23, RNA in situ) PMID:21267068
- Pabir2 (PABIR family member 2): (TS23, RNA in situ) PMID:21267068
- Cngb1 (cyclic nucleotide gated channel beta 1): (TS23, RNA in situ) PMID:21267068
- Lurap1l (leucine rich adaptor protein 1-like): (TS23, RNA in situ) PMID:21267068
- Adam12 (ADAM metallopeptidase domain 12): (TS23, RNA in situ) PMID:21267068
- Pdk1 (pyruvate dehydrogenase kinase, isoenzyme 1): (TS23, RNA in situ) PMID:21267068
- Angptl1 (angiopoietin-like 1): (TS23, RNA in situ) PMID:21267068
- Col9a3 (collagen, type IX, alpha 3): (TS23, RNA in situ) PMID:21267068
- Sema3d (sema domain, immunoglobulin domain (Ig), short basic domain, secreted, (semaphorin) 3D): (TS23, RNA in situ) PMID:21267068
- Rhpn1 (rhophilin, Rho GTPase binding protein 1): (TS23, RNA in situ) PMID:21267068
- Prrx1 (paired related homeobox 1): (TS23, RNA in situ) PMID:21267068
- Mmp8 (matrix metallopeptidase 8): (TS23, RNA in situ) PMID:21267068
- Bmp3 (bone morphogenetic protein 3): (TS23, RNA in situ) PMID:21267068
- Tns3 (tensin 3): (TS23, RNA in situ) PMID:21267068
- Dkk3 (dickkopf WNT signaling pathway inhibitor 3): (TS23, RNA in situ) PMID:21267068
- Tns2 (tensin 2): (TS23, RNA in situ) PMID:21267068
- Nrk (Nik related kinase): (TS23, RNA in situ) PMID:21267068
- Utrn (utrophin): (TS23, RNA in situ) PMID:21267068
- Tnc (tenascin C): (TS23, RNA in situ) PMID:21267068
- Meox2 (mesenchyme homeobox 2): (TS23, RNA in situ) PMID:21267068
- Gpc4 (glypican 4): (TS23, RNA in situ) PMID:21267068
- Sema6a (sema domain, transmembrane domain (TM), and cytoplasmic domain, (semaphorin) 6A): (TS23, RNA in situ) PMID:21267068
- Cdh2 (cadherin 2): (TS23, RNA in situ) PMID:21267068
- Ppargc1a (peroxisome proliferative activated receptor, gamma, coactivator 1 alpha): (TS23, RNA in situ) PMID:21267068
- Sox9 (SRY (sex determining region Y)-box 9): (TS20, RNA in situ) PMID:24726282; (TS23, RNA in situ) PMID:21267068
- Adamts15 (ADAM metallopeptidase with thrombospondin type 1 motif 15): (TS23, RNA in situ) PMID:21267068
- Pde8b (phosphodiesterase 8B): (TS23, RNA in situ) PMID:21267068
- Spats2l (spermatogenesis associated, serine-rich 2-like): (TS23, RNA in situ) PMID:21267068
- Ntm (neurotrimin): (TS23, RNA in situ) PMID:21267068
- Podn (podocan): (TS23, RNA in situ) PMID:21267068
- Nedd9 (neural precursor cell expressed, developmentally down-regulated gene 9): (TS23, RNA in situ) PMID:21267068

Further genes annotated to more specific terms (2):
Gli1 Rara
